Organism: Homo sapiens
Source: GenCC gene-disease validity submissions

Genes (1):
- GDF3 (growth differentiation factor 3): limited (autosomal dominant, G2P)

Disease: microphthalmia, isolated, with coloboma 6
Identifier: MONDO:0013376
